Disease: hereditary spastic paraplegia 80
Species: Xenopus laevis
Database: Alliance of Genome Resources disease annotations
Description: A hereditary spastic paraplegia characterized by juvenile-onset of progressive spasticity and hyperreflexia affecting mainly the lower limbs that has material basis in heterozygous mutation in the UBAP1 gene on chromosome 9p13.3.
Identifier: DOID:0112341
Synonyms: autosomal dominant spastic paraplegia 80; SPG80; UBAP1-related condition
Parent terms: is a autosomal dominant disease; is a hereditary spastic paraplegia
Evidence codes: IEA electronic annotation

Associated genes (2):
- ubap1.S (ubiquitin associated protein 1 S homeolog): implicated via orthology, IEA based on UBAP1 (Hsa)
- ubap1.L (ubiquitin associated protein 1 L homeolog): implicated via orthology, IEA based on UBAP1 (Hsa)
